Gene set: PMC5710110 F2
Species: Homo sapiens
Database: Enrichr library PFOCR Pathways 2023
Study: PMC5710110
Set type: genes read from a pathway figure of a published paper
Resource: https://pfocr.wikipathways.org/

Genes (9):
- CDK4 (cyclin dependent kinase 4)
- CDK8 (cyclin dependent kinase 8)
- CDK9 (cyclin dependent kinase 9)
- ID1 (inhibitor of DNA binding 1)
- ID2 (inhibitor of DNA binding 2)
- ID3 (inhibitor of DNA binding 3)
- SMAD2 (SMAD family member 2)
- SMAD3 (SMAD family member 3)
- SMAD4 (SMAD family member 4)
